Organism: Homo sapiens
Source: Alliance of Genome Resources disease annotations
Evidence codes: IAGP association of genotype and phenotype

Associated genes (1):
- SDHA (succinate dehydrogenase complex flavoprotein subunit A): implicated, IAGP

Disease: pheochromocytoma/paraganglioma syndrome 5
A paraganglioma characterized by the development of neuroendocrine tumors, usually in adulthood that has material_basis_in heterozygous mutation in the SDHA gene on chromosome 5p15.
Identifier: DOID:0061220
Synonyms: Paragangliomas 5; PGL5; PPGL5
Parent terms: is a Hereditary Paraganglioma-Pheochromocytoma Syndromes
